Organism: Homo sapiens
Source: Enrichr library Enrichr Users Contributed Lists 2020
Set type: gene lists contributed by users
Resource: https://maayanlab.cloud/Enrichr

Genes (15):
ASIC2 CR1 CR1L IL6 INS PCDH11X PCDH11Y PPIL2 PTPN22 PXK REV3L SH2B3 VGLL4 XKR6 ZFP36L1

Gene set: Genes associated with T1D from the genomics component of TEDDY
